CAPN12
Homo sapiens, Harmonizome dataset Pathway Commons Protein-Protein Interactions

calpain 12. The calpains, calcium-activated neutral proteases, are nonlysosomal, intracellular cysteine proteases. The mammalian calpains include ubiquitous, stomach-specific, and muscle-specific proteins. The ubiquitous enzymes consist of heterodimers with distinct large, catalytic subunits associated with a common small, regulatory subunit. This gene encodes a member of the calpain large subunit family. [provided by RefSeq, Jun 2012] (NCBI Entrez Gene Database, 147968)

Link: http://www.ncbi.nlm.nih.gov/gene/147968
Set type: interacting protein
Association: protein-protein associations from low-throughput or high-throughput protein-protein interaction data
Measurement: association by data aggregation

Genes (12):
- GRIK1 (glutamate ionotropic receptor kainate type subunit 1)
- GRIK2 (glutamate ionotropic receptor kainate type subunit 2)
- GRIK3 (glutamate ionotropic receptor kainate type subunit 3)
- GRIK4 (glutamate ionotropic receptor kainate type subunit 4)
- GRIK5 (glutamate ionotropic receptor kainate type subunit 5)
- GRIN1 (glutamate ionotropic receptor NMDA type subunit 1)
- GRIN2A (glutamate ionotropic receptor NMDA type subunit 2A)
- GRIN2B (glutamate ionotropic receptor NMDA type subunit 2B)
- GRIN2C (glutamate ionotropic receptor NMDA type subunit 2C)
- GRIN2D (glutamate ionotropic receptor NMDA type subunit 2D)
- GRIN3A (glutamate ionotropic receptor NMDA type subunit 3A)
- HTT (huntingtin)
